regulation of sister chromatid cohesion
Caenorhabditis elegans, Gene Ontology annotations

Any process that modulates the frequency, rate or extent of sister chromatid cohesion.

Identifier: GO:0007063
Parent terms: is a regulation of cell cycle process; is a regulation of chromosome organization
Regulates: regulates sister chromatid cohesion
Aspect: biological process
Evidence codes: IGI genetic interaction; IMP mutant phenotype

Genes annotated directly (1):
- tim-1 (Protein timeless homolog): involved in, IGI with him-1 PMID:12827206; IMP PMID:12827206
